# ZNF391 (zinc finger protein 391)

Organism: Homo sapiens
Source: ChEA3 tissue library, ovary
Content: genes co-expressed with the factor in samples of this tissue

Co-expressed genes (300):
DORIP1, RPL21P129, RP11-365D23.4, AC126544.4, HNRNPA1P12, RP11-257I8.1, TERF1P1, PHF7, RP11-478B9.3, ZNF132, MTCO3P17, RP11-481A20.10, CNOT6LP1, COX6CP8, ZNF849P, RP11-332O19.2, AL121657.4, RAB41, RP11-22B10.3, BNIP3P29, ETF1P1, RPL21P32, RPL5P18, POLR3C, HORMAD1,
AC009963.6, RP3-415N12.1, AGGF1P3, FAM133CP, MTA3, RP4-714D9.4, AC005776.1, CPLANE1, RP11-18B3.3, HIGD1C, OR7E117P, THAP12P2, RP11-42O15.2, RP11-310H4.6, BTBD10P2, RP11-317B7.2, RPL12P14, HNRNPA1P11, AC006328.1, AC012005.2, CTAGE11P, KIAA1143, ZNF736P8Y, HNRNPA1P73, CTD-2083E4.5,
RP11-5A11.2, IL6STP1, TYW3, PPATP1, RPS10P3, RP11-302F12.2, CTA-415G2.2, MTND2P40, RP11-2G17.1, RP11-107K17.2, AC092106.1, NPM1P28, MTND1P34, DYNLT2, RP13-93L13.1, SEPTIN14P12, RP11-359H18.2, AC138517.6, RPL31P7, SETP11, RP3-405J10.5, PDCL3P4, FARSBP1, SETP22, OR4A14P,
RP11-204E4.4, HNRNPCP8, AC023128.2, RP11-484D2.3, DCAF13P3, GPX1P2, VN1R81P, HNRNPKP3, ZFP30, RP11-729L2.2, CBX3P5, RP11-744D14.1, HNRNPA1P37, HDAC2, AC139103.1, AC105402.2, CTD-2542C24.14, MTND6P4, CDCA3, HNRNPA1P36, RP11-1074O12.1, RP11-1217F2.9, E2F6P4, KRABD2, RP11-102M11.1,
ETV3L, AP000866.1, SETP14, MPHOSPH8, CCDC30, SLC9A7, RP11-430L17.1, IL33R, TLK1P1, AC124914.3, AC007326.9, RPL31P58, HNRNPA1P13, HSPA14, RP11-365O16.5, RPL12P4, RP11-382H24.2, RPL5P17, RP11-927P21.5, LSMEM1, MTND4P13, ZNF507, ERMN, GSX2, CYP3A7-CYP3A51P,
WDR41, RPL17P26, RP11-252O18.3, RPS4XP1, SCG3, RAB39A, DUTP2, CDK20, HNRNPA1P43, RP6-24A23.6, UBTFL9, RMI1, MTND4LP5, SEL1L2, CTC-463N11.1, RP11-56B16.2, BRCC3, RPS13P2, ZNF37A, NTSR2, B3GAT2, BRMS1L, LGI2, TAS2R19, RP11-193I22.2,
KRTAP4-1, SETP3, RPL17P20, HNRNPDP1, SETP20, ZUP1, ZNF182, ANAPC4, TBC1D12, SLC25A52, HSPA8P11, IMMP1LP1, FZD4, GMEB1, CTAGE16P, TMX2P1, HOXD10, ZKSCAN4, ZNF92, PFN1P2, LDHBP2, ZFP37, RPS3AP39, RPS3AP46, RP11-616M17.1,
NPM1P24, VSX2, AC004019.10, RPL21P127, NF1P12, ZNF354C, HAUS6P3, DCTN6, OPRD1, ZNF137P, USP46, EXOC5P1, HSP90B3P, RP11-159H10.1, MED7, CCDC13, ICE2, RP11-531F16.3, AGGF1P2, SETP5, CALM2P4, RP11-474L11.5, SLC16A6P1, RP11-9D8.1, MED6,
IKZF3, PLEKHA4, SOCS5P4, NDUFB9P2, UBE2V1P2, ZCCHC9, RP11-49I11.2, KIF5B, ZNF682, TAS2R63P, ZNF281, NDE1, NPM1P48, TSNAX-DISC1, RAB13, USP9YP21, NKAPP1, RHOXF2B, CUL4AP1, HMGB3P15, CASP6, RPS15AP10, AADAT, GPR19, OCLM,
RP11-58A17.2, CASP8AP2, MTND4LP30, RPL12P17, TOMM20L, RP11-557F20.2, SETSIP, RP11-1217F2.22, AC079248.1, CCSAP, KRT8P22, LRR1, HSPA8P18, ASTE1, SETP21, ZNF699, RP11-27I1.4, DDX27, ZNF285, CEP44, RP11-561N12.2, TBC1D19, CEP162, IGSF5, CSNK2A3,
IKZF2, NEIL3, ZNF85, KCNK2, DYNLL2, HNRNPA1P52, HNRNPA3P8, ZNF44, MRAP2, DNAJC18, HNRNPCP3, RP11-446E9.1, RP11-382N13.1, DPY19L2, HAUS6P1, APIP, DGCR5, NOTCH2NLA, FANCB, RPL9P25, RNF144A, COA1, RPL12P33, RP11-47I22.4, TMEM178A,
RP11-259G18.2, DDX3Y, GPR171, OR7E33P, BAZ2B, PNMA5, ZNF98, PBX1, UCHL5, RP1-190J20.2, PIGB, NUDT11, RP5-1132H15.3, ZNF852, MCOLN3, HACD2, ARF1P2, OTUD3, CTD-2116N17.1, C9orf152, ZNF729, TAS2R15P, CCDC14, ERLEC1P1, RP11-50D9.1
